Structure: left vitelline vein
Species: Mus musculus
Database: Alliance of Genome Resources curated wild-type expression
Identifier: EMAPA:36022
Parent terms: is a vitelline vein
Child terms with annotated genes: left vitelline vein extraembryonic part (1); left vitelline vein embryonic part (1)
Aspect: anatomical structure

Genes expressed here (1):
- Pitx2 (paired-like homeodomain transcription factor 2): (TS15, RNA in situ) PMID:9708732; (TS15, immunohistochemistry) PMID:10822271

Further genes annotated to more specific terms (1):
Kdr
